GO term: endoplasmic reticulum membrane fusion
Species: Xenopus tropicalis
Database: Gene Ontology annotations
Description: The joining of 2 or more lipid bilayer membranes that surround the endoplasmic reticulum.
Identifier: GO:0016320
Synonyms: ER membrane fusion
Parent terms: is a endoplasmic reticulum organization; is a endoplasmic reticulum membrane organization; is a organelle membrane fusion
Aspect: biological process
Evidence codes: IBA biological aspect of ancestor

Genes annotated directly (1):
- vcpip1 (valosin containing protein (p97)/p47 complex interacting protein 1): involved in, IBA
